2-hydroxyglutarate aciduria
Homo sapiens, Human Phenotype Ontology gene annotations

The concentration of 2-hydroxyglutaric acid in the urine, normalized for urine concentration, is above the upper limit of normal.

Identifier: HP:0032278
Parent terms: is a Elevated urinary dicarboxylic acid level
Child terms with annotated genes: D-2-hydroxyglutaric aciduria (3); L-2-hydroxyglutaric aciduria (2)

Genes with this phenotype in their diseases (1):
- COQ4 (coenzyme Q4): neonatal encephalomyopathy-cardiomyopathy-respiratory distress syndrome (OMIM:616276, 4/10)

Further genes annotated to more specific terms (5):
- D2HGDH (D-2-hydroxyglutarate dehydrogenase)
- IDH1 (isocitrate dehydrogenase (NADP(+)) 1)
- IDH2 (isocitrate dehydrogenase (NADP(+)) 2)
- L2HGDH (L-2-hydroxyglutarate dehydrogenase)
- SLC25A1 (solute carrier family 25 member 1)
